GO term: rRNA (guanine-N7)-methylation
Species: Caenorhabditis elegans
Database: Gene Ontology annotations
Description: The addition of a methyl group to the N7 atom in the base portion of a guanine nucleotide residue in an rRNA molecule.
Identifier: GO:0070476
Parent terms: is a RNA (guanine-N7)-methylation; is a rRNA base methylation
Aspect: biological process
Evidence codes: IEA electronic annotation

Genes annotated directly (1):
- C27F2.4 (Methyltransferase BUD23): involved in, IEA
